Organism: Homo sapiens
Source: miEAA, GO Annotations indirect mature

microRNAs (728):
hsa-let-7a-5p hsa-let-7b-5p hsa-let-7c-5p hsa-let-7d-5p hsa-let-7e-5p hsa-let-7f-5p hsa-let-7g-5p hsa-let-7i-5p hsa-miR-101-3p hsa-miR-106a-3p hsa-miR-106a-5p hsa-miR-106b-5p hsa-miR-10a-5p hsa-miR-10b-5p hsa-miR-1178-5p hsa-miR-1179 hsa-miR-1182 hsa-miR-1183 hsa-miR-1200 hsa-miR-1207-3p hsa-miR-1208 hsa-miR-122-3p hsa-miR-122-5p hsa-miR-1224-3p hsa-miR-1237-3p
hsa-miR-124-3p hsa-miR-1248 hsa-miR-1249-5p hsa-miR-1251-3p hsa-miR-1252-3p hsa-miR-1257 hsa-miR-125b-2-3p hsa-miR-1260a hsa-miR-1260b hsa-miR-1267 hsa-miR-1273h-3p hsa-miR-1273h-5p hsa-miR-1277-5p hsa-miR-128-3p hsa-miR-1282 hsa-miR-1285-3p hsa-miR-129-5p hsa-miR-1292-3p hsa-miR-1294 hsa-miR-1297 hsa-miR-1298-3p hsa-miR-1299 hsa-miR-1302 hsa-miR-1303 hsa-miR-1304-3p
hsa-miR-1307-3p hsa-miR-130a-3p hsa-miR-130b-3p hsa-miR-1321 hsa-miR-1324 hsa-miR-134-3p hsa-miR-134-5p hsa-miR-135a-5p hsa-miR-135b-5p hsa-miR-138-1-3p hsa-miR-139-5p hsa-miR-141-3p hsa-miR-142-3p hsa-miR-142-5p hsa-miR-143-5p hsa-miR-144-3p hsa-miR-145-5p hsa-miR-1468-3p hsa-miR-146b-5p hsa-miR-149-3p hsa-miR-149-5p hsa-miR-150-5p hsa-miR-155-5p hsa-miR-1587 hsa-miR-15a-5p
hsa-miR-15b-3p hsa-miR-15b-5p hsa-miR-16-2-3p hsa-miR-16-5p hsa-miR-17-3p hsa-miR-17-5p hsa-miR-181b-5p hsa-miR-181d-5p hsa-miR-1825 hsa-miR-183-5p hsa-miR-185-3p hsa-miR-185-5p hsa-miR-186-5p hsa-miR-188-3p hsa-miR-18a-3p hsa-miR-1908-5p hsa-miR-1909-5p hsa-miR-190a-3p hsa-miR-1913 hsa-miR-1915-3p hsa-miR-192-5p hsa-miR-193a-5p hsa-miR-193b-3p hsa-miR-193b-5p hsa-miR-194-5p
hsa-miR-195-3p hsa-miR-195-5p hsa-miR-196a-3p hsa-miR-196a-5p hsa-miR-196b-3p hsa-miR-197-3p hsa-miR-1976 hsa-miR-198 hsa-miR-19a-3p hsa-miR-19b-3p hsa-miR-200a-3p hsa-miR-200c-5p hsa-miR-202-3p hsa-miR-203a-3p hsa-miR-203b-3p hsa-miR-204-3p hsa-miR-204-5p hsa-miR-2052 hsa-miR-20a-5p hsa-miR-20b-3p hsa-miR-20b-5p hsa-miR-21-5p hsa-miR-211-5p hsa-miR-2116-3p hsa-miR-214-5p
hsa-miR-215-3p hsa-miR-215-5p hsa-miR-218-5p hsa-miR-219a-2-3p hsa-miR-22-3p hsa-miR-221-3p hsa-miR-223-5p hsa-miR-224-5p hsa-miR-2276-5p hsa-miR-2355-5p hsa-miR-23a-3p hsa-miR-23a-5p hsa-miR-23b-3p hsa-miR-23b-5p hsa-miR-24-3p hsa-miR-2467-3p hsa-miR-25-3p hsa-miR-26a-5p hsa-miR-26b-5p hsa-miR-27a-3p hsa-miR-296-3p hsa-miR-297 hsa-miR-298 hsa-miR-29a-3p hsa-miR-29b-3p
hsa-miR-29c-3p hsa-miR-301a-3p hsa-miR-301b-3p hsa-miR-302c-3p hsa-miR-302c-5p hsa-miR-3065-5p hsa-miR-3074-5p hsa-miR-30a-5p hsa-miR-30b-3p hsa-miR-30b-5p hsa-miR-30c-1-3p hsa-miR-30c-2-3p hsa-miR-30e-3p hsa-miR-31-5p hsa-miR-3116 hsa-miR-3117-3p hsa-miR-3118 hsa-miR-3119 hsa-miR-3120-5p hsa-miR-3122 hsa-miR-3124-3p hsa-miR-3125 hsa-miR-3126-3p hsa-miR-3135b hsa-miR-3136-3p
hsa-miR-3138 hsa-miR-3140-3p hsa-miR-3140-5p hsa-miR-3141 hsa-miR-3145-5p hsa-miR-3147 hsa-miR-3152-5p hsa-miR-3153 hsa-miR-3156-3p hsa-miR-3157-5p hsa-miR-3160-3p hsa-miR-3160-5p hsa-miR-3164 hsa-miR-3169 hsa-miR-3170 hsa-miR-3183 hsa-miR-3184-3p hsa-miR-3187-3p hsa-miR-3187-5p hsa-miR-3189-5p hsa-miR-3190-3p hsa-miR-3191-5p hsa-miR-3192-5p hsa-miR-32-5p hsa-miR-3202
hsa-miR-324-3p hsa-miR-324-5p hsa-miR-326 hsa-miR-329-3p hsa-miR-329-5p hsa-miR-330-3p hsa-miR-330-5p hsa-miR-331-3p hsa-miR-335-3p hsa-miR-335-5p hsa-miR-33b-5p hsa-miR-340-3p hsa-miR-340-5p hsa-miR-34a-5p hsa-miR-3529-5p hsa-miR-3609 hsa-miR-361-3p hsa-miR-361-5p hsa-miR-3613-3p hsa-miR-3614-5p hsa-miR-3616-5p hsa-miR-362-3p hsa-miR-3620-3p hsa-miR-3620-5p hsa-miR-3649
hsa-miR-3652 hsa-miR-3664-5p hsa-miR-3666 hsa-miR-3667-3p hsa-miR-3668 hsa-miR-367-5p hsa-miR-3672 hsa-miR-3674 hsa-miR-3678-3p hsa-miR-3680-3p hsa-miR-3681-5p hsa-miR-3682-5p hsa-miR-3689a-3p hsa-miR-3689b-3p hsa-miR-3689c hsa-miR-3689d hsa-miR-369-3p hsa-miR-3692-5p hsa-miR-370-3p hsa-miR-371a-5p hsa-miR-371b-5p hsa-miR-372-5p hsa-miR-373-5p hsa-miR-374a-5p hsa-miR-374b-5p
hsa-miR-374c-5p hsa-miR-375-3p hsa-miR-377-5p hsa-miR-378a-5p hsa-miR-379-5p hsa-miR-381-5p hsa-miR-383-3p hsa-miR-3913-5p hsa-miR-3916 hsa-miR-3924 hsa-miR-3925-3p hsa-miR-3927-3p hsa-miR-3929 hsa-miR-3941 hsa-miR-3942-5p hsa-miR-3943 hsa-miR-3973 hsa-miR-3974 hsa-miR-3978 hsa-miR-411-5p hsa-miR-4252 hsa-miR-4255 hsa-miR-4261 hsa-miR-4263 hsa-miR-4267
hsa-miR-4269 hsa-miR-4272 hsa-miR-4276 hsa-miR-4279 hsa-miR-4280 hsa-miR-4282 hsa-miR-4284 hsa-miR-4286 hsa-miR-4287 hsa-miR-4291 hsa-miR-4292 hsa-miR-4293 hsa-miR-4295 hsa-miR-4298 hsa-miR-4301 hsa-miR-4302 hsa-miR-4307 hsa-miR-4308 hsa-miR-431-5p hsa-miR-4310 hsa-miR-4314 hsa-miR-4318 hsa-miR-4320 hsa-miR-4324 hsa-miR-433-5p
hsa-miR-4330 hsa-miR-4423-5p hsa-miR-4427 hsa-miR-4428 hsa-miR-4430 hsa-miR-4432 hsa-miR-4433a-3p hsa-miR-4435 hsa-miR-4446-3p hsa-miR-4452 hsa-miR-4457 hsa-miR-4458 hsa-miR-4465 hsa-miR-4469 hsa-miR-4475 hsa-miR-4478 hsa-miR-4481 hsa-miR-4485-5p hsa-miR-4486 hsa-miR-4487 hsa-miR-4492 hsa-miR-4494 hsa-miR-4496 hsa-miR-4498 hsa-miR-4500
hsa-miR-4501 hsa-miR-4505 hsa-miR-4508 hsa-miR-450a-1-3p hsa-miR-450b-3p hsa-miR-450b-5p hsa-miR-4514 hsa-miR-451b hsa-miR-4520-3p hsa-miR-4522 hsa-miR-4524a-3p hsa-miR-4533 hsa-miR-454-3p hsa-miR-4540 hsa-miR-455-3p hsa-miR-4635 hsa-miR-4638-5p hsa-miR-4643 hsa-miR-4645-5p hsa-miR-4646-5p hsa-miR-4649-5p hsa-miR-4656 hsa-miR-4662a-5p hsa-miR-4663 hsa-miR-4667-5p
hsa-miR-4668-5p hsa-miR-4671-3p hsa-miR-4673 hsa-miR-4674 hsa-miR-4675 hsa-miR-4676-5p hsa-miR-4680-3p hsa-miR-4680-5p hsa-miR-4684-5p hsa-miR-4685-3p hsa-miR-4692 hsa-miR-4695-5p hsa-miR-4696 hsa-miR-4698 hsa-miR-4699-3p hsa-miR-4700-5p hsa-miR-4701-5p hsa-miR-4703-3p hsa-miR-4703-5p hsa-miR-4706 hsa-miR-4709-3p hsa-miR-4710 hsa-miR-4713-5p hsa-miR-4714-5p hsa-miR-4716-5p
hsa-miR-4720-3p hsa-miR-4722-3p hsa-miR-4723-3p hsa-miR-4724-5p hsa-miR-4726-3p hsa-miR-4728-5p hsa-miR-4731-3p hsa-miR-4731-5p hsa-miR-4732-5p hsa-miR-4733-5p hsa-miR-4735-5p hsa-miR-4736 hsa-miR-4739 hsa-miR-4741 hsa-miR-4743-5p hsa-miR-4745-5p hsa-miR-4747-5p hsa-miR-4749-5p hsa-miR-4755-3p hsa-miR-4756-3p hsa-miR-4756-5p hsa-miR-4758-3p hsa-miR-4759 hsa-miR-4762-3p hsa-miR-4766-5p
hsa-miR-4768-3p hsa-miR-4772-3p hsa-miR-4774-3p hsa-miR-4775 hsa-miR-4781-3p hsa-miR-4786-5p hsa-miR-4789-5p hsa-miR-4793-3p hsa-miR-4794 hsa-miR-4795-5p hsa-miR-4796-3p hsa-miR-4797-5p hsa-miR-4800-5p hsa-miR-4801 hsa-miR-4804-3p hsa-miR-483-5p hsa-miR-484 hsa-miR-492 hsa-miR-493-3p hsa-miR-494-3p hsa-miR-495-3p hsa-miR-495-5p hsa-miR-496 hsa-miR-498-5p hsa-miR-499b-5p
hsa-miR-5001-5p hsa-miR-5003-3p hsa-miR-5007-5p hsa-miR-500b-3p hsa-miR-5010-3p hsa-miR-5011-5p hsa-miR-504-3p hsa-miR-505-3p hsa-miR-507 hsa-miR-508-5p hsa-miR-5088-3p hsa-miR-5089-5p hsa-miR-5094 hsa-miR-511-3p hsa-miR-513b-5p hsa-miR-513c-5p hsa-miR-514a-5p hsa-miR-514b-5p hsa-miR-515-5p hsa-miR-5187-3p hsa-miR-5189-5p hsa-miR-518a-5p hsa-miR-518c-5p hsa-miR-5190 hsa-miR-5193
hsa-miR-5195-3p hsa-miR-5196-5p hsa-miR-519a-3p hsa-miR-519b-3p hsa-miR-519c-3p hsa-miR-519d-3p hsa-miR-519d-5p hsa-miR-519e-5p hsa-miR-520a-5p hsa-miR-520f-3p hsa-miR-520g-3p hsa-miR-520h hsa-miR-525-5p hsa-miR-526b-3p hsa-miR-526b-5p hsa-miR-527 hsa-miR-532-3p hsa-miR-544b hsa-miR-545-3p hsa-miR-545-5p hsa-miR-548a-3p hsa-miR-548a-5p hsa-miR-548ab hsa-miR-548ad-5p hsa-miR-548ae-5p
hsa-miR-548ag hsa-miR-548ah-5p hsa-miR-548ai hsa-miR-548aj-5p hsa-miR-548ak hsa-miR-548am-5p hsa-miR-548ap-5p hsa-miR-548aq-5p hsa-miR-548ar-3p hsa-miR-548ar-5p hsa-miR-548as-5p hsa-miR-548at-5p hsa-miR-548au-5p hsa-miR-548aw hsa-miR-548ay-5p hsa-miR-548az-3p hsa-miR-548az-5p hsa-miR-548b-5p hsa-miR-548ba hsa-miR-548bb-5p hsa-miR-548c-3p hsa-miR-548c-5p hsa-miR-548d-5p hsa-miR-548e-3p hsa-miR-548f-3p
hsa-miR-548f-5p hsa-miR-548g-5p hsa-miR-548h-5p hsa-miR-548i hsa-miR-548j-5p hsa-miR-548n hsa-miR-548o-5p hsa-miR-548s hsa-miR-548t-5p hsa-miR-548v hsa-miR-548w hsa-miR-548x-5p hsa-miR-548y hsa-miR-550a-3p hsa-miR-550b-3p hsa-miR-551b-5p hsa-miR-552-5p hsa-miR-554 hsa-miR-557 hsa-miR-5571-5p hsa-miR-558 hsa-miR-5580-3p hsa-miR-5582-3p hsa-miR-5584-5p hsa-miR-5586-5p
hsa-miR-5589-5p hsa-miR-559 hsa-miR-5590-3p hsa-miR-567 hsa-miR-5680 hsa-miR-5688 hsa-miR-5689 hsa-miR-5693 hsa-miR-5697 hsa-miR-5698 hsa-miR-5699-5p hsa-miR-570-5p hsa-miR-5702 hsa-miR-5707 hsa-miR-5708 hsa-miR-573 hsa-miR-575 hsa-miR-576-5p hsa-miR-5787 hsa-miR-583 hsa-miR-588 hsa-miR-590-3p hsa-miR-593-3p hsa-miR-603 hsa-miR-605-5p
hsa-miR-6072 hsa-miR-6073 hsa-miR-6075 hsa-miR-6077 hsa-miR-6079 hsa-miR-6080 hsa-miR-6086 hsa-miR-6089 hsa-miR-612 hsa-miR-6128 hsa-miR-6132 hsa-miR-6134 hsa-miR-615-3p hsa-miR-616-5p hsa-miR-619-5p hsa-miR-622 hsa-miR-624-3p hsa-miR-627-3p hsa-miR-629-3p hsa-miR-642a-5p hsa-miR-6499-3p hsa-miR-6501-3p hsa-miR-6501-5p hsa-miR-6506-5p hsa-miR-6510-3p
hsa-miR-6512-3p hsa-miR-6513-5p hsa-miR-6514-3p hsa-miR-6516-3p hsa-miR-6516-5p hsa-miR-652-3p hsa-miR-655-3p hsa-miR-656-3p hsa-miR-657 hsa-miR-660-3p hsa-miR-661 hsa-miR-663a hsa-miR-663b hsa-miR-664a-5p hsa-miR-665 hsa-miR-6715a-3p hsa-miR-6715b-3p hsa-miR-6715b-5p hsa-miR-6720-5p hsa-miR-6721-5p hsa-miR-6727-3p hsa-miR-6728-5p hsa-miR-6729-5p hsa-miR-6733-5p hsa-miR-6734-3p
hsa-miR-6736-3p hsa-miR-6739-5p hsa-miR-6741-3p hsa-miR-6741-5p hsa-miR-6742-5p hsa-miR-6747-3p hsa-miR-6752-3p hsa-miR-6764-3p hsa-miR-6764-5p hsa-miR-6769b-3p hsa-miR-6773-3p hsa-miR-6776-5p hsa-miR-6778-3p hsa-miR-6779-5p hsa-miR-6780a-5p hsa-miR-6785-5p hsa-miR-6787-3p hsa-miR-6787-5p hsa-miR-6788-5p hsa-miR-6791-3p hsa-miR-6791-5p hsa-miR-6797-5p hsa-miR-6799-5p hsa-miR-6802-3p hsa-miR-6807-5p
hsa-miR-6808-5p hsa-miR-6811-3p hsa-miR-6817-3p hsa-miR-6818-3p hsa-miR-6820-3p hsa-miR-6824-3p hsa-miR-6825-5p hsa-miR-6827-3p hsa-miR-6829-3p hsa-miR-6829-5p hsa-miR-6831-5p hsa-miR-6832-3p hsa-miR-6832-5p hsa-miR-6836-3p hsa-miR-6836-5p hsa-miR-6838-3p hsa-miR-6840-3p hsa-miR-6842-3p hsa-miR-6844 hsa-miR-6847-3p hsa-miR-6849-3p hsa-miR-6849-5p hsa-miR-6851-5p hsa-miR-6855-5p hsa-miR-6858-3p
hsa-miR-6859-5p hsa-miR-6860 hsa-miR-6864-3p hsa-miR-6865-3p hsa-miR-6867-3p hsa-miR-6867-5p hsa-miR-6868-3p hsa-miR-6869-5p hsa-miR-6871-5p hsa-miR-6872-3p hsa-miR-6879-3p hsa-miR-6880-5p hsa-miR-6883-5p hsa-miR-6887-3p hsa-miR-6888-3p hsa-miR-6888-5p hsa-miR-6890-3p hsa-miR-6891-3p hsa-miR-6892-3p hsa-miR-6892-5p hsa-miR-6893-3p hsa-miR-6893-5p hsa-miR-6895-3p hsa-miR-7-1-3p hsa-miR-7-2-3p
hsa-miR-7-5p hsa-miR-7106-3p hsa-miR-7106-5p hsa-miR-7108-5p hsa-miR-7113-3p hsa-miR-7114-5p hsa-miR-7155-3p hsa-miR-7155-5p hsa-miR-7157-5p hsa-miR-7158-3p hsa-miR-7160-5p hsa-miR-744-3p hsa-miR-762 hsa-miR-766-3p hsa-miR-766-5p hsa-miR-769-3p hsa-miR-769-5p hsa-miR-7703 hsa-miR-7844-5p hsa-miR-7855-5p hsa-miR-7856-5p hsa-miR-7974 hsa-miR-7977 hsa-miR-8055 hsa-miR-8060
hsa-miR-8063 hsa-miR-8074 hsa-miR-8083 hsa-miR-8087 hsa-miR-8089 hsa-miR-8485 hsa-miR-873-3p hsa-miR-875-3p hsa-miR-877-5p hsa-miR-887-5p hsa-miR-889-5p hsa-miR-891a-3p hsa-miR-891b hsa-miR-9-5p hsa-miR-924 hsa-miR-92a-2-5p hsa-miR-92a-3p hsa-miR-92b-3p hsa-miR-93-3p hsa-miR-93-5p hsa-miR-935 hsa-miR-937-3p hsa-miR-937-5p hsa-miR-939-3p hsa-miR-940
hsa-miR-9500 hsa-miR-96-5p hsa-miR-98-5p

microRNA set: peroxisomal membrane (GO:0005778)
